heart left ventricle hypertrophy
Mus musculus, Mouse Genome Informatics, Mammalian Phenotype annotations of single-gene genotypes

enlargement of heart left ventricular wall and septum from the increase in size of its cells

Identifier: MP:0002625
Synonyms: hypertrophic left ventricle; left ventricle hypertrophy; left ventricular hypertrophy
Parent terms: is a cardiac hypertrophy; is a increased heart left ventricle size; is a abnormal cardiac muscle tissue morphology; is a abnormal heart left ventricle wall morphology

Genes whose perturbation gives this phenotype (100):
- Abca1 (ATP-binding cassette, sub-family A member 1): Abca1<tm1Wpfl>/Abca1<tm1Wpfl> PMID:10980140; Abca1<tm1Wpfl>/Abca1<+> PMID:10980140
- Adamts6 (ADAM metallopeptidase with thrombospondin type 1 motif 6): Adamts6<b2b1879.1Clo>/Adamts6<b2b1879.1Clo>; Adamts6<b2b2029Clo>/Adamts6<b2b2029Clo>; Adamts6<b2b2228Clo>/Adamts6<b2b2228Clo>; 5 more
- Ap2b1 (adaptor-related protein complex 2, beta 1 subunit): Ap2b1<b2b2321Clo>/Ap2b1<b2b2321Clo>
- Arb2a (ARB2 cotranscriptional regulator A): Arb2a<Tg(Tyr)TpNpin>/Arb2a<Tg(Tyr)TpNpin> PMID:29311329
- Atp2a2 (ATPase, Ca++ transporting, cardiac muscle, slow twitch 2): Atp2a2<tm1Ges>/Atp2a2<+> PMID:14630633; Atp2a2<tm1Fwuy>/Atp2a2<tm1Fwuy> PMID:11679415
- b2b1117.2Clo: b2b1117.2Clo/b2b1117.2Clo
- b2b1117Clo: b2b1117Clo/b2b1117Clo
- b2b1163.2Clo: b2b1163.2Clo/b2b1163.2Clo
- b2b1163Clo: b2b1163Clo/b2b1163Clo
- b2b1200.2Clo: b2b1200.2Clo/b2b1200.2Clo
- b2b1200Clo: b2b1200Clo/b2b1200Clo
- b2b1511.2Clo: b2b1511.2Clo/b2b1511.2Clo
- b2b1511Clo: b2b1511Clo/b2b1511Clo
- b2b1594Clo: b2b1594Clo/b2b1594Clo
- b2b1714Clo: b2b1714Clo/b2b1714Clo
- b2b1723Clo: b2b1723Clo/b2b1723Clo
- b2b1879Clo: b2b1879Clo/b2b1879Clo
- b2b2059Clo: b2b2059Clo/b2b2059Clo
- b2b2110.2Clo: b2b2110.2Clo/b2b2110.2Clo
- b2b2110Clo: b2b2110Clo/b2b2110Clo
- b2b2140Clo: b2b2140Clo/b2b2140Clo
- b2b2153.1Clo: b2b2153.1Clo/b2b2153.1Clo
- b2b2153.2Clo: b2b2153.2Clo/b2b2153.2Clo
- b2b2153Clo: b2b2153Clo/b2b2153Clo
- b2b2187.2Clo: b2b2187.2Clo/b2b2187.2Clo
- b2b2187Clo: b2b2187Clo/b2b2187Clo
- b2b227.2Clo: b2b227.2Clo/b2b227.2Clo
- b2b227Clo: b2b227Clo/b2b227Clo
- b2b2362.2Clo: b2b2362.2Clo/b2b2362.2Clo
- b2b2362Clo: b2b2362Clo/b2b2362Clo
- b2b2696.2Clo: b2b2696.2Clo/b2b2696.2Clo
- b2b2738Clo: b2b2738Clo/b2b2738Clo
- b2b370Clo: b2b370Clo/b2b370Clo
- b2b383Clo: b2b383Clo/b2b383Clo
- b2b827Clo: b2b827Clo/b2b827Clo
- b2b842Clo: b2b842Clo/b2b842Clo
- b2b904.2Clo: b2b904.2Clo/b2b904.2Clo
- b2b904Clo: b2b904Clo/b2b904Clo
- b2b913Clo: b2b913Clo/b2b913Clo
- b2b918Clo: b2b918Clo/b2b918Clo
- b2b999Clo: b2b999Clo/b2b999Clo
- Casq2 (calsequestrin 2): Casq2<tm1Jse>/Casq2<tm1Jse> PMID:17607358; Casq2<tm2Jse>/Casq2<tm2Jse> PMID:17607358
- Cav1 (caveolin 1, caveolae protein): Cav1<tm1Mls>/Cav1<tm1Mls> PMID:14690422
- Cav3 (caveolin 3): Cav3<tm1Mls>/Cav3<tm1Mls> PMID:12138167
- Chga (chromogranin A): Chga<tm1Skmt>/Chga<tm1Skmt> PMID:16007257
- Ckmt2 (creatine kinase, mitochondrial 2): Ckmt2<tm1Bew>/Ckmt2<tm1Bew> PMID:15639481
- Ctsl (cathepsin L): Ctsl<tm1Cptr>/Ctsl<tm1Cptr> PMID:11972068
- Dnah11 (dynein, axonemal, heavy chain 11): Dnah11<b2b1289Clo>/Dnah11<b2b1289Clo>
- Dnah5 (dynein, axonemal, heavy chain 5): Dnah5<b2b2395Clo>/Dnah5<b2b2395Clo>
- Dsc2 (desmocollin 2): Dsc2<tm1.2Leu>/Dsc2<tm1.2Leu>
- Egfr (epidermal growth factor receptor): Egfr<tm2(EGFR)Wag>/Egfr<tm2(EGFR)Wag> PMID:12925580; Egfr<wa2>/Egfr<wa2> PMID:25997932
- Foxj1 (forkhead box J1): Foxj1<b2b774Clo>/Foxj1<b2b774Clo>
- Gaa (glucosidase, alpha, acid): Gaa<tm1Vdp>/Gaa<tm1Vdp> PMID:9384603
- Gla (galactosidase, alpha): Gla<tm1Kul>/Y PMID:22574107
- Hdac9 (histone deacetylase 9): Hdac9<tm1Eno>/Hdac9<tm1Eno> PMID:12202037
- Hey2 (hairy/enhancer-of-split related with YRPW motif 2): Hey2<tm1Gess>/Hey2<tm1Gess> PMID:12372253; Hey2<tm1Uts>/Hey2<tm1Uts> PMID:12372254
- Hmga1 (high mobility group AT-hook 1): Hmga1<tm1Afus>/Hmga1<tm1Afus> PMID:16510570
- Hras (Hras proto-oncogene, GTPase): Hras<tm2Xbr>/Hras<tm2Xbr> PMID:18483625
- Ier3 (immediate early response 3): Ier3<tm1Raku>/Ier3<tm1Raku> PMID:16166241
- Ins2 (insulin II): Ins2<Akita>/? PMID:17911348
- Irx4 (Iroquois homeobox 4): Irx4<tm1Jse>/Irx4<tm1Jse> PMID:11238910; Irx4<tm1Jse>/Irx4<+> PMID:11238910
- Itgb3 (integrin beta 3): Itgb3<tm1Hyn>/Itgb3<tm1Hyn> PMID:17184791; Itgb3<tm1Hyn>/Itgb3<+> PMID:17184791
- Klf15 (Kruppel-like transcription factor 15): Klf15<tm1Jain>/Klf15<tm1Jain> PMID:20375365
- Lama4 (laminin, alpha 4): Lama4<tm1Ktry>/Lama4<tm1Ktry> PMID:16204254
- Lamp2 (lysosomal-associated membrane protein 2): Lamp2<tm1.2Ces>/Y PMID:34459252
- Lep (leptin): Lep<ob>/Lep<ob> PMID:12885755
- Lepr (leptin receptor): Lepr<db>/Lepr<db> PMID:12885755
- Lox (lysyl oxidase): Lox<b2b370.2Clo>/Lox<b2b370.2Clo>
- Lrp2 (low density lipoprotein receptor-related protein 2): Lrp2<b2b2671Clo>/Lrp2<b2b2671Clo>
- Mapk7 (mitogen-activated protein kinase 7): Mapk7<tm1Wnt>/Mapk7<tm1Wnt> PMID:12221099
- Mb (myoglobin): Mb<tm1Wlm>/Mb<tm1Wlm> PMID:12881221
- Mus81 (MUS81 structure-specific endonuclease subunit): Mus81<tm1Esse>/Mus81<tm1Esse> PMID:17293478
- Mybpc3 (myosin binding protein C, cardiac): Mybpc3<tm1Jse>/Mybpc3<tm1Jse> PMID:10545522; Mybpc3<tm1.1Jse>/Mybpc3<tm1.1Jse> PMID:10545522; Mybpc3<tm1Lcrr>/Mybpc3<tm1Lcrr> PMID:15249187; 3 more
- Myh6 (myosin, heavy polypeptide 6, cardiac muscle, alpha): Myh6<tm3.1Jse>/Myh6<+> PMID:20811150
- Mylk3 (myosin light chain kinase 3): Mylk3<tm1Jtst>/Mylk3<tm1Jtst> PMID:20943660
- Ndst1 (N-deacetylase/N-sulfotransferase (heparan glucosaminyl) 1): Ndst1<b2b2230Clo>/Ndst1<b2b2230Clo>
- Nos1 (nitric oxide synthase 1, neuronal): Nos1<tm1Plh>/Nos1<tm1Plh> PMID:11907582
- Nos3 (nitric oxide synthase 3, endothelial cell): Nos3<tm1Plh>/Nos3<tm1Plh> PMID:11907582
- Nppa (natriuretic peptide type A): Nppa<tm1Unc>/Nppa<tm1Unc> PMID:10330043
- Pfkm (phosphofructokinase, muscle): Pfkm<tm1Fbos>/Pfkm<tm1Fbos> PMID:19696889
- Pkd1 (polycystin 1, transient receptor potential channel interacting): Pkd1<b2b1585Clo>/Pkd1<b2b1585Clo>; Pkd1<tm1Shh>/Pkd1<tm1.1Pcha> PMID:23064367
- Plat (plasminogen activator, tissue): Plat<tm1Mlg>/Plat<tm1Mlg> PMID:15631996
- Platr4 (pluripotency associated transcript 4): Platr4<em#Dlsp>/Platr4<em#Dlsp> PMID:36347239
- Ptpn11 (protein tyrosine phosphatase, non-receptor type 11): Ptpn11<tm4.2Bgn>/Ptpn11<+> PMID:21339643; Ptpn11<tm1.1Ics>/Ptpn11<+> PMID:25288766
- Robo1 (roundabout guidance receptor 1): Robo1<b2b872Clo>/Robo1<b2b872Clo>
- Rreb1 (ras responsive element binding protein 1): Rreb1<em1Rtpl>/Rreb1<+> PMID:32938917
- Ryr2 (ryanodine receptor 2, cardiac): Ryr2<tm1.1Msnr>/Ryr2<tm1.1Msnr> PMID:17431507
- Slc8a1 (solute carrier family 8 (sodium/calcium exchanger), member 1): Slc8a1<tm1Yin>/Slc8a1<+> PMID:11874986
- Sos1 (SOS Ras/Rac guanine nucleotide exchange factor 1): Sos1<tm1.2Rak>/Sos1<+> PMID:21041952
- Synm (synemin, intermediate filament protein): Synm<tm1.1(KOMP)Vlcg>/Synm<tm1.1(KOMP)Vlcg> PMID:29247678
- Tal1 (T cell acute lymphocytic leukemia 1): Tal1<Hpt>/Tal1<+> PMID:1836514
- Terc (telomerase RNA component): Terc<tm1Rdp>/Terc<tm1Rdp> PMID:12505991
- Tnnc1 (troponin C, cardiac/slow skeletal): Tnnc1<tm1.1Jrpi>/Tnnc1<tm1.1Jrpi> PMID:26304555
- Trappc10 (trafficking protein particle complex 10): Trappc10<b2b2416Clo>/Trappc10<b2b2416Clo>
- Trim63 (tripartite motif-containing 63): Trim63<tm1Glas>/Trim63<tm1Glas> PMID:17272810
- Ttn (titin): Ttn<tm2.1Mgot>/Ttn<tm2.1Mgot> PMID:19679835; Ttn<tm2.1Hgra>/Ttn<tm2.1Hgra> PMID:25246556
- Vav2 (vav guanine nucleotide exchange factor 2): Vav2<tm1Tnr>/Vav2<tm1Tnr> PMID:17202406
- Vav3 (vav guanine nucleotide exchange factor 3): Vav3<tm1Xrb>/Vav3<tm1Xrb> PMID:16767097
- Xlch: Xlch/? PMID:18424640
- Zfp418 (zinc finger protein 418): Zfp418<em#Juli>/Zfp418<em#Juli> PMID:29065170
